GO term: phosphatidylcholine lysophospholipase A1 activity
Species: Homo sapiens
Database: Gene Ontology annotations
Description: Catalysis of the reaction: a 1-acyl-sn-glycero-3-phosphocholine + H2O = a fatty acid + H+ + sn-glycerol 3-phosphocholine.
Identifier: GO:0004622
Synonyms: phosphatidylcholine lysophospholipase A1-type activity
Parent terms: is a lysophospholipase A1 activity
Aspect: molecular function
Evidence codes: EXP inferred from experiment; IBA biological aspect of ancestor; IDA direct assay; IEA electronic annotation; IMP mutant phenotype; ISS sequence or structural similarity; NAS non-traceable author statement; TAS traceable author statement

Genes annotated directly (23):
- ABHD12 (abhydrolase domain containing 12, lysophospholipase): enables, IDA (part of glycerophospholipid catabolic process; has input lysophosphatidylserine 18:1(1-)) PMID:25290914
- ABHD4 (abhydrolase domain containing 4, N-acyl phospholipase B): enables, IBA
- ASPG (asparaginase): enables, IEA; ISS
- ENPP2 (ectonucleotide pyrophosphatase/phosphodiesterase 2): enables, IDA PMID:12354767; IDA PMID:14500380; IDA PMID:15280042; IDA PMID:21240271; 4 more
- GDE1 (glycerophosphodiester phosphodiesterase 1): enables, ISS; IEA
- GDPD1 (glycerophosphodiester phosphodiesterase domain containing 1): enables, IMP PMID:25596343; IBA; IEA
- GDPD3 (glycerophosphodiester phosphodiesterase domain containing 3): enables, IBA
- LGALS13 (galectin 13): enables, TAS PMID:10527825
- LIPC (lipase C, hepatic type): enables, IEA; ISS
- LYPLA1 (lysophospholipase 1): enables, TAS PMID:10064899; IDA PMID:19439193; IDA PMID:21393252; IBA; 1 more
- LYPLA2 (lysophospholipase 2): enables, IDA PMID:25301951; IBA; IEA
- LYPLAL1 (lysophospholipase like 1): enables, NAS PMID:12706107
- MGLL (monoglyceride lipase): enables, TAS PMID:9495531
- PLA2G15 (phospholipase A2 group XV): enables, TAS PMID:10092508; IEA
- PLA2G4A (phospholipase A2 group IVA): enables, IDA PMID:12672805; IDA PMID:16617059; IDA PMID:27642067; IEA
- PLA2G4B (phospholipase A2 group IVB): enables, NAS PMID:10358058; EXP PMID:16617059; IDA PMID:16617059; IEA
- PLA2G4C (phospholipase A2 group IVC): enables, EXP PMID:14529291; IDA PMID:15944408; IDA PMID:19501189; TAS; 1 more
- PLA2G4F (phospholipase A2 group IVF): enables, IEA
- PLA2G6 (phospholipase A2 group VI): enables, IDA PMID:20886109; IEA
- PLB1 (phospholipase B1): enables, IEA; ISS; IBA
- PNPLA6 (patatin like domain 6, lysophospholipase): enables, EXP PMID:12514188; EXP PMID:15044461; IEA; ISS; 1 more
- PNPLA7 (patatin like domain 7, lysophospholipase): enables, IEA; ISS; IBA
- PNPLA8 (patatin like domain 8, phospholipase A2): enables, EXP PMID:15908428; IEA

Shown not to apply (2):
- ABHD16A (abhydrolase domain containing 16A, phospholipase): enables, IDA PMID:25290914
- CLC (Charcot-Leyden crystal galectin): contributes to, IDA PMID:11834744
